Organism: Homo sapiens
Source: Rat Genome Database disease ontology annotations
Evidence codes: IEP expression pattern; ISO sequence orthology

Genes annotated directly (19):
- TAC1 (tachykinin precursor 1): ISO PMID:28102732
- NOS3 (nitric oxide synthase 3): ISO PMID:19286931
- NOS1 (nitric oxide synthase 1): ISO PMID:19286931
- FAS (Fas cell surface death receptor): treatment, ISO PMID:29713367
- TRPV1 (transient receptor potential cation channel subfamily V member 1): ISO PMID:28102732; ISO PMID:30716586; ISO PMID:38759746 | treatment, ISO PMID:27255083; ISO PMID:30836174
- FASLG (Fas ligand): treatment, ISO PMID:29713367
- BCL2 (BCL2 apoptosis regulator): treatment, ISO PMID:29713367
- IL23A (interleukin 23 subunit alpha): ISO PMID:19935773; ISO PMID:26344076
- TRPV4 (transient receptor potential cation channel subfamily V member 4): ISO PMID:38759746 | treatment, ISO PMID:30517707
- ACSL3 (acyl-CoA synthetase long chain family member 3): ISO PMID:23526225
- CD86 (CD86 molecule): treatment, ISO PMID:25344652
- PTGER2 (prostaglandin E receptor 2): treatment, ISO PMID:18981149
- IL33R (interleukin 33 receptor): ISO PMID:12372135
- IL13 (interleukin 13): ISO PMID:28102732 | treatment, ISO PMID:35337920
- TRPA1 (transient receptor potential cation channel subfamily A member 1): ISO PMID:28102732; ISO PMID:30716586; ISO PMID:37634475; 1 more | severity, ISO PMID:31969645 | treatment, ISO PMID:19458046; ISO PMID:21841185; ISO PMID:30517707; 3 more
- LPCAT1 (lysophosphatidylcholine acyltransferase 1): treatment, ISO PMID:26708397
- TRPV2 (transient receptor potential cation channel subfamily V member 2): ISO PMID:30716586
- NOS2 (nitric oxide synthase 2): IEP PMID:19286931; ISO PMID:19286931
- NGF (nerve growth factor): ISO PMID:28102732

Disease: Experimental Allergic Asthma
Allergic asthma that is induced in experimental animals.
Identifier: DOID:9002283
Parent terms: is a Animal Disease Models; is a allergic asthma
